Organism: Homo sapiens
Source: miEAA, GO Annotations indirect mature

microRNAs (341):
hsa-let-7a-5p, hsa-let-7c-5p, hsa-miR-1-3p, hsa-miR-101-3p, hsa-miR-106b-5p, hsa-miR-107, hsa-miR-1193, hsa-miR-1206, hsa-miR-1207-3p, hsa-miR-1208, hsa-miR-122-5p, hsa-miR-1227-5p, hsa-miR-122b-3p, hsa-miR-1233-5p, hsa-miR-124-3p, hsa-miR-1249-5p, hsa-miR-1252-3p, hsa-miR-125a-3p, hsa-miR-1264, hsa-miR-1269a, hsa-miR-1269b, hsa-miR-127-5p, hsa-miR-1272, hsa-miR-1277-3p, hsa-miR-128-1-5p,
hsa-miR-128-2-5p, hsa-miR-128-3p, hsa-miR-1288-3p, hsa-miR-1290, hsa-miR-1297, hsa-miR-1304-3p, hsa-miR-132-3p, hsa-miR-1321, hsa-miR-1323, hsa-miR-1324, hsa-miR-133a-3p, hsa-miR-133a-5p, hsa-miR-133b, hsa-miR-1343-5p, hsa-miR-137-3p, hsa-miR-138-2-3p, hsa-miR-140-3p, hsa-miR-142-5p, hsa-miR-143-5p, hsa-miR-146a-5p, hsa-miR-146b-5p, hsa-miR-149-3p, hsa-miR-150-3p, hsa-miR-155-5p, hsa-miR-16-5p,
hsa-miR-181a-3p, hsa-miR-183-5p, hsa-miR-185-5p, hsa-miR-1909-3p, hsa-miR-193a-3p, hsa-miR-193b-3p, hsa-miR-194-5p, hsa-miR-195-5p, hsa-miR-200b-3p, hsa-miR-200b-5p, hsa-miR-200c-3p, hsa-miR-203a-5p, hsa-miR-204-5p, hsa-miR-2054, hsa-miR-206, hsa-miR-20a-3p, hsa-miR-21-3p, hsa-miR-21-5p, hsa-miR-210-3p, hsa-miR-212-3p, hsa-miR-216a-5p, hsa-miR-218-5p, hsa-miR-221-3p, hsa-miR-224-5p, hsa-miR-2278,
hsa-miR-2355-5p, hsa-miR-2467-3p, hsa-miR-25-3p, hsa-miR-26a-5p, hsa-miR-26b-5p, hsa-miR-27a-3p, hsa-miR-296-3p, hsa-miR-29a-3p, hsa-miR-29b-3p, hsa-miR-29c-3p, hsa-miR-30a-5p, hsa-miR-30b-5p, hsa-miR-30c-5p, hsa-miR-30d-5p, hsa-miR-30e-5p, hsa-miR-31-3p, hsa-miR-31-5p, hsa-miR-3150a-3p, hsa-miR-3161, hsa-miR-3167, hsa-miR-3175, hsa-miR-3183, hsa-miR-3185, hsa-miR-3187-3p, hsa-miR-3190-5p,
hsa-miR-320c, hsa-miR-320e, hsa-miR-330-3p, hsa-miR-331-5p, hsa-miR-335-5p, hsa-miR-340-5p, hsa-miR-342-5p, hsa-miR-3613-3p, hsa-miR-3646, hsa-miR-3662, hsa-miR-3678-3p, hsa-miR-3682-3p, hsa-miR-3688-5p, hsa-miR-375-3p, hsa-miR-3914, hsa-miR-3919, hsa-miR-3925-3p, hsa-miR-3934-5p, hsa-miR-3935, hsa-miR-3936, hsa-miR-3944-5p, hsa-miR-421, hsa-miR-4257, hsa-miR-4272, hsa-miR-4274,
hsa-miR-4282, hsa-miR-432-3p, hsa-miR-4422, hsa-miR-4423-5p, hsa-miR-4434, hsa-miR-4446-3p, hsa-miR-4456, hsa-miR-4463, hsa-miR-4465, hsa-miR-4482-3p, hsa-miR-4494, hsa-miR-4506, hsa-miR-4510, hsa-miR-4515, hsa-miR-4516, hsa-miR-4517, hsa-miR-4519, hsa-miR-4520-2-3p, hsa-miR-4520-3p, hsa-miR-4529-3p, hsa-miR-4529-5p, hsa-miR-4534, hsa-miR-4635, hsa-miR-4640-5p, hsa-miR-4659a-5p,
hsa-miR-4659b-5p, hsa-miR-4664-5p, hsa-miR-4675, hsa-miR-4687-3p, hsa-miR-4690-3p, hsa-miR-4694-5p, hsa-miR-4698, hsa-miR-4709-5p, hsa-miR-4721, hsa-miR-4722-3p, hsa-miR-4722-5p, hsa-miR-4723-3p, hsa-miR-4725-5p, hsa-miR-4726-5p, hsa-miR-4728-5p, hsa-miR-4739, hsa-miR-4740-5p, hsa-miR-4741, hsa-miR-4753-5p, hsa-miR-4756-3p, hsa-miR-4756-5p, hsa-miR-4761-5p, hsa-miR-4768-5p, hsa-miR-4769-3p, hsa-miR-4776-3p,
hsa-miR-4779, hsa-miR-4789-5p, hsa-miR-483-3p, hsa-miR-483-5p, hsa-miR-484, hsa-miR-490-3p, hsa-miR-491-5p, hsa-miR-497-3p, hsa-miR-5004-3p, hsa-miR-5007-3p, hsa-miR-5009-5p, hsa-miR-504-3p, hsa-miR-504-5p, hsa-miR-505-3p, hsa-miR-513b-3p, hsa-miR-5186, hsa-miR-539-5p, hsa-miR-541-3p, hsa-miR-548a-5p, hsa-miR-548aa, hsa-miR-548ab, hsa-miR-548ac, hsa-miR-548ad-5p, hsa-miR-548ae-3p, hsa-miR-548ae-5p,
hsa-miR-548ah-3p, hsa-miR-548aj-3p, hsa-miR-548ak, hsa-miR-548am-3p, hsa-miR-548am-5p, hsa-miR-548ap-3p, hsa-miR-548ap-5p, hsa-miR-548aq-3p, hsa-miR-548aq-5p, hsa-miR-548ar-5p, hsa-miR-548as-5p, hsa-miR-548au-5p, hsa-miR-548av-5p, hsa-miR-548ay-5p, hsa-miR-548b-5p, hsa-miR-548bb-3p, hsa-miR-548bb-5p, hsa-miR-548c-5p, hsa-miR-548d-3p, hsa-miR-548d-5p, hsa-miR-548h-3p, hsa-miR-548h-5p, hsa-miR-548i, hsa-miR-548j-3p, hsa-miR-548j-5p,
hsa-miR-548k, hsa-miR-548l, hsa-miR-548m, hsa-miR-548o-3p, hsa-miR-548o-5p, hsa-miR-548t-3p, hsa-miR-548w, hsa-miR-548x-3p, hsa-miR-548y, hsa-miR-548z, hsa-miR-551b-5p, hsa-miR-555, hsa-miR-5583-3p, hsa-miR-559, hsa-miR-5590-3p, hsa-miR-5590-5p, hsa-miR-5680, hsa-miR-5685, hsa-miR-5703, hsa-miR-577, hsa-miR-592, hsa-miR-597-5p, hsa-miR-607, hsa-miR-608, hsa-miR-6081,
hsa-miR-6127, hsa-miR-6129, hsa-miR-613, hsa-miR-6130, hsa-miR-6132, hsa-miR-6133, hsa-miR-615-3p, hsa-miR-622, hsa-miR-624-3p, hsa-miR-6499-3p, hsa-miR-6501-5p, hsa-miR-6505-5p, hsa-miR-6508-3p, hsa-miR-6509-5p, hsa-miR-6514-5p, hsa-miR-6516-3p, hsa-miR-653-3p, hsa-miR-654-5p, hsa-miR-6716-5p, hsa-miR-6722-3p, hsa-miR-6727-3p, hsa-miR-6732-5p, hsa-miR-6733-3p, hsa-miR-6747-3p, hsa-miR-6752-5p,
hsa-miR-6760-5p, hsa-miR-6762-5p, hsa-miR-6763-5p, hsa-miR-6768-3p, hsa-miR-6769a-5p, hsa-miR-6769b-3p, hsa-miR-6769b-5p, hsa-miR-6770-5p, hsa-miR-6778-5p, hsa-miR-6785-5p, hsa-miR-6797-5p, hsa-miR-6800-3p, hsa-miR-6809-3p, hsa-miR-6816-3p, hsa-miR-6817-3p, hsa-miR-6817-5p, hsa-miR-6825-5p, hsa-miR-6833-3p, hsa-miR-6835-3p, hsa-miR-6836-5p, hsa-miR-6842-5p, hsa-miR-6845-3p, hsa-miR-6845-5p, hsa-miR-6847-3p, hsa-miR-6847-5p,
hsa-miR-6853-3p, hsa-miR-6856-3p, hsa-miR-6873-3p, hsa-miR-6873-5p, hsa-miR-6877-5p, hsa-miR-6878-5p, hsa-miR-6881-5p, hsa-miR-6883-5p, hsa-miR-6885-3p, hsa-miR-6894-5p, hsa-miR-7-5p, hsa-miR-7110-3p, hsa-miR-7110-5p, hsa-miR-7153-3p, hsa-miR-7154-3p, hsa-miR-7156-3p, hsa-miR-7159-3p, hsa-miR-7159-5p, hsa-miR-744-3p, hsa-miR-759, hsa-miR-764, hsa-miR-765, hsa-miR-766-3p, hsa-miR-766-5p, hsa-miR-7843-3p,
hsa-miR-7844-5p, hsa-miR-7847-3p, hsa-miR-7978, hsa-miR-802, hsa-miR-8054, hsa-miR-8058, hsa-miR-8082, hsa-miR-8084, hsa-miR-876-5p, hsa-miR-891a-3p, hsa-miR-9-3p, hsa-miR-9-5p, hsa-miR-92a-1-5p, hsa-miR-92a-2-5p, hsa-miR-93-3p, hsa-miR-939-5p

microRNA set: cell junction assembly (GO:0034329)
